OPRD1 (Homo sapiens): relations recorded in MSigDB transcription factor motif sets

OPRD1 has its expression controlled by HSF1; HSF2; MAX; MYC; SP1.